# PMC8260230-elife-64819-supp4.xlsx-Early Late Vs Wymeersch 2019-Guillot Mouse NMP Late DEGs Up In E10 5 CNH

Organism: Homo sapiens
Source: Enrichr library Rummagene signatures
Set type: gene sets mined from supplementary tables of open-access papers
Resource: https://rummagene.com/

Labelled up (44):
- SOCS2 (suppressor of cytokine signaling 2)
- FAT1 (FAT atypical cadherin 1)
- IL17RD (interleukin 17 receptor D)
- NNAT (neuronatin)
- LIMCH1 (LIM and calponin homology domains 1)
- KIF26B (kinesin family member 26B)
- CYP26A1 (cytochrome P450 family 26 subfamily A member 1)
- ETS2 (ETS proto-oncogene 2, transcription factor)
- CCNJL (cyclin J like)
- PALLD (palladin, cytoskeletal associated protein)
- HOXD4 (homeobox D4)
- PRKAG2 (protein kinase AMP-activated non-catalytic subunit gamma 2)
- IGF1R (insulin like growth factor 1 receptor)
- SREBF2 (sterol regulatory element binding transcription factor 2)
- DUSP6 (dual specificity phosphatase 6)
- GREB1 (growth regulating estrogen receptor binding 1)
- CHD3 (chromodomain helicase DNA binding protein 3)
- TUBA1A (tubulin alpha 1a)
- CELSR1 (cadherin EGF LAG seven-pass G-type receptor 1)
- HOXC10 (homeobox C10)
- SERF1B (small EDRK-rich factor 1B)
- LIX1 (limb and CNS expressed 1)
- MLLT3 (MLLT3 super elongation complex subunit)
- DPYSL2 (dihydropyrimidinase like 2)
- SALL1 (spalt like transcription factor 1)
- SERF1A (small EDRK-rich factor 1A)
- FGF17 (fibroblast growth factor 17)
- GNAS (GNAS complex locus)
- TCF4 (transcription factor 4)
- SLC39A6 (solute carrier family 39 member 6)
- FOXD1 (forkhead box D1)
- DAZAP2 (DAZ associated protein 2)
- CSRP2 (cysteine and glycine rich protein 2)
- WNT5A (Wnt family member 5A)
- CIB1 (calcium and integrin binding 1)
- HOXA5 (homeobox A5)
- SULF2 (sulfatase 2)
- NDN (necdin, MAGE family member)
- CD63 (CD63 molecule)
- FADS1 (fatty acid desaturase 1)
- CYP51A1 (cytochrome P450 family 51 subfamily A member 1)
- MAGED2 (MAGE family member D2)
- TRIM2 (tripartite motif containing 2)
- HOXD10 (homeobox D10)

Study: PMC8260230
